# embryonic heart tube development

Organism: Drosophila melanogaster
Source: Gene Ontology annotations
Aspect: biological process
Evidence codes: IEA electronic annotation; IGI genetic interaction; IMP mutant phenotype

The process whose specific outcome is the progression of the embryonic heart tube over time, from its formation to the mature structure. The heart tube forms as the heart rudiment from the heart field.

Genes annotated directly (21):
- Ggamma1 (G protein gamma subunit 1): involved in, IMP PMID:16857902
- Hand (hand): involved in, IMP PMID:16467358
- Hmgcr (HMG Coenzyme A reductase): involved in, IMP PMID:16857902
- polo (polo): involved in, IMP PMID:22814603
- H15 (H15): involved in, IMP PMID:15733676
- pnr (pannier): involved in, IMP PMID:15733676; IMP PMID:15975941
- Sar1 (Secretion-associated Ras-related 1): involved in, IMP PMID:16857902
- jumu (jumeau): involved in, IMP PMID:22814603
- Chi (Chip): involved in, IMP PMID:28296185
- tup (tailup): involved in, IMP PMID:28296185
- tin (tinman): involved in, IMP PMID:15975941; IEA
- CHES-1-like (Checkpoint suppressor 1-like): involved in, IMP PMID:22814603
- pon (partner of numb): involved in, IGI with jumu PMID:22814603; IGI with CHES-1-like PMID:22814603
- betaggt-I (beta subunit of type I geranylgeranyl transferase): involved in, IMP PMID:16857902
- robo1 (roundabout 1): involved in, IMP PMID:16360689; IMP PMID:16888037
- robo2 (roundabout 2): involved in, IMP PMID:16360689; IMP PMID:16516189; IMP PMID:16888037
- sli (slit): involved in, IMP PMID:16360689; IMP PMID:16516189; IMP PMID:16888037
- mid (midline): involved in, IMP PMID:15733676
- numb (numb): involved in, IGI with jumu PMID:22814603; IGI with CHES-1-like PMID:22814603
- srp (serpent): involved in, IMP PMID:15975941
- qm (quemao): involved in, IMP PMID:16857902

Further genes annotated to more specific terms (3):
- LanB1 (LanB1)
- Mmp1 (Matrix metalloproteinase 1)
- Mmp2 (Matrix metalloproteinase 2)

Identifier: GO:0035050
Parent terms: is a tube development; is a epithelium development; part of heart development; part of embryonic organ development
Child terms with annotated genes: embryonic heart tube morphogenesis (4); heart rudiment development (1)
